Set: SKMEL5
Species: Homo sapiens
Database: Harmonizome dataset CCLE Cell Line Gene Expression Profiles
Description: Human caucasian skin melanoma cell line; established from a 24 year old Caucasian female. Derived from: axillary node. (BRENDA Tissue and Enzyme Source Ontology, BTO_0002134)
Set type: cell line
Association: gene-cell line associations by differential expression of gene across cell lines
Measurement: gene expression by microarray

High expression (400):
MERTK, ARHGDIA, TRBV24-1, LOC541472, TBC1D16, METTL23, TUBB4A, TBC1D7, LAMTOR1, OLIG2, HTN1, EIF4A3, MFSD12, GHR, SLC35B4, VPS53, ADCY2, HMG20B, MRPL12, ENTPD6, TMEM220, FBLN5, HGS, SRRD, PHKG1,
RNF121, TOMM7, TTYH3, SLC38A10, PRICKLE3, CPN1, OCA2, SLC5A4, ACOT12, SCARB1, HUS1, THEM4, AMDHD2, RAB5C, PCLO, MPV17, SEPTIN9, SLC1A4, MRPL35, ABCD1, RPUSD3, ATOX1, BAIAP2L2, LOC100130357, HAGLR,
IL1RAP, NPLOC4, TMEM67, TYRO3, ASB4, RLBP1, SCARA5, SLCO5A1, CYGB, BCAN, HTN3, TSPAN10, SLC23A2, S100A1, TRPV2, PTRH2, CHMP6, LRGUK, LOC644135, RGR, SCAMP3, MFAP3L, LZTS1, SLC16A6, VPS18,
NUP50, WIPI1, TESK2, TBC1D10A, LGI3, UBAP1L, DEFB126, MED9, RADIL, SPESP1, GJB1, BTD, TIMM50, ATP6V1G1, HPS5, DNAH6, CAPN3, SLC35B2, GPS1, SLC31A1, SLC27A3, MAT1A, ANKRD28, NAGLU, CARD14,
CREM, OR2C3, MITF, HS1BP3, KRT27, BBS5, PEPD, SKIC8, TYR, NPY6RP, TNFRSF14, MGAT5B, LOC100507477, MGC16025, LINC01588, NR4A3, GMPR, NAT16, TRBV25-1, ATP6V1C1, SNX1, NCKAP5L, ZDHHC19, KIN, TMED3,
LOC340357, UBALD2, AUP1, RNF133, FAM167B, CEACAM1, SIRPA, ZFYVE16, MAFF, ATP6V1H, ALX1, CTSA, RPTOR, SLC45A2, SOX10, SMPX, SOX6, ZNF697, PEX26, WFDC1, TRIM63, IGSF11, MAD2L1BP, TTYH2, ST7,
RXRG, PLEKHH1, AADAT, TRAV21, SNX17, GYG2, BCL2L13, SLC35F6, IGSF8, ATP6V0C, ROPN1, CFAP61, SSH1, CLPB, CDK2, WBP2, HCCAT5, EDNRB, PRR7, GPR143, H1-9P, FABP7, TRPM1, PMP2, CD160,
LAMA1, MAFG, OSGIN1, GLMP, SLC26A4, SLC26A2, TYRP1, CLCN7, SYNJ1, WIPF3, MREG, LINC00473, DCT, PDK4, CYSLTR2, SIAH3, PLA1A, ANKRD54, ELK1, LMTK1, AP1S1, MRO, PCIF1, SUCLG1, TPP1,
SH3PXD2B, MUC7, MLANA, VGF, GOLGA7B, PMEL, NR4A1, GALNT2, CA14, CCDC137, PCGF1, PTPN23, UBB, MAPK4, SLC38A7, TBC1D20, USP36, PPP1R3F, PYGB, POLR2F, GDPD5, PRKD3, ETV4, DIPK1C, MRPL21,
EYA4, BEST1, SDC3, PLB1, C1orf87, STK32A, CIT, QPCT, LINC00051, RNLS, NPPC, NECTIN3-AS1, MCOLN1, MIMS1, MRPL38, SNX9, TRIM48, FMN2, RPL38, MLXIP, TMEM266, P2RX4, TMEM255A, FMN1, NECAB3,
TIMMDC1, KCNN2, ITGA9, TRAV12-2, P4HB, LRRK2, RNF148, BIN3, DPH6, INPP5F, TMEM214, DSTYK, SLC17A2, RAB38, MAGEL2, TMEM222, ELSPBP1, OXLD1, GAPDHS, ENTHD1, TRIM51, LINC00518, ABCB5, M6PR, ZNF280A,
KCNS1, OTUD7B, RAB17, SDCBP, LOC100505592, CCL18, SNRPB2, LINC01816, SLC25A13, HEXB, SUMF2, SAGE1, GSTO1, AGAP3, TMEM229B, MMP8, TEX41, C2orf80, PAEP, OSTM1, GPR137B, POU5F2, UBL3, IL6R, ADRA2B,
SNX10, ASPSCR1, C10orf90, ZDHHC11, KRT72, GPAT4, BOLA3, ITPA, SMIM13, FASTKD4, KAT2B, FBXO7, CABLES1, ADAM11, TDRD7, CTSZ, PLOD3, PIGF, FAM178B, CYB5R2, TNFRSF19, CLDN14, LINC00485, HOXD1, C11orf96,
CTTN, TRIM62, TRMT2A, FBXO32, DMRTB1, ANKS1B, RNF125, SAMM50, LOC284933, USP27X, NRSN2, SPCS1, RNFT1, BIRC7, CBX4, PI15, PARVB, ADCY1, SNX8, MMP17, SLC4A2, PRAME, ZNF689, CHAMP1, TMEM272,
UPP1, IL11RA, MLIP, SASH1, LOC100507443, MCRIP1, FLJ20712, FAM47B, SMIM29, ELOVL2, FGFBP2, FARP2, DZIP1L, KLF9, GPM6B, LGALS3, LILRA1, LINC00052, PNLIPRP3, GRINA, SNCA, SETD9, NEU3, RNMT, DVL2,
TLR8, HEY2, ZNF622, QDPR, RAB7A, DBNL, ATP6V0A4, SEPTIN4, SYP, BECN1, KLHL7, KCNA6, BTN2A2, ITGA7, PLP1, SLC39A6, ANKRD7, MBTPS2, ST8SIA1, EN2, IFT81, CTLA4, IL17RC, KBTBD2, ARPC1B

Low expression (193):
NEU2, B3GALT5, TRA2A, ZNF48, CFAP52, CST11, OLIG3, PWWP2A, C9orf72, ALDH1L1, INSIG2, SPTA1, DACT2, ZIM3, UBA6, LTBP3, CNPY1, CYP2C19, MORC2, DCX, ZNF250, TRMT112, RPGRIP1L, TAS2R39, RBM4,
RSF1, LRP2BP, CEP89, GJA4, DDX6, KLRF1, JPH4, PLAA, CPT1A, HSF2BP, WDR86, CCR9, MGARP, PRDX2, DCAF4L2, RTEL1-TNFRSF6B, ZSCAN30, SCNN1D, LOC100131691, PRPF39, LOC100507557, LOC100506730, CFAP119, MUS81, OCLM,
ACTR1B, MIB1, SPMIP6, ERICH5, SDCCAG8, WBP2NL, TSNAXIP1, PCDHAC1, KDM2A, ACYP2, UTS2, ME3, RUFY1, SLC44A4, ANXA2P3, MTRFR, ZNF627, AICDA, LINC00342, TRIM4, ALDH1A2, ABCD2, SMG7-AS1, EPHX3, BCL10,
GUCY1A2, OXTR, OSCAR, GOLPH3L, LRRN4, UCMA, OSBP, RTN3, PACRG, ILDR2, CIRSR, CFDP1, ADH1C, TCF3, TF, IFT46, IL17B, ZRANB3, KLHL4, LINC02078, DKFZP434J0226, INMT, KMT2A, LINC01551, ZNF197,
SPTSSB, NDST4, ZNF814, PLEK, ZNF565, ZFHX2, FBXO38, NT5C2, FCRL3, RTL3, TAS1R2, TM7SF2, LOC283856, DOP1A, TAGLN, CYP4Z2P, CCAR2, AIG1, ZRANB1, LIPI, SDHAF4, CAPS2, TTC13, BHMT2, RSL1D1,
HMBOX1, REV1, SASH3, XCL1, TTC29, DNASE1, BLTP1, CEL, SMG1, TSPYL1, IFT74, RAB40C, CSTPP1, LOC284080, SELENOH, LOC340017, RAB12, PCNX1, CACNA2D3, PRAC1, CFAP44, SLC38A1, GSDMC, GUSBP1, PRKCI,
SCGB2A1, ARID4B, ANKRD53, ACTR3C, NLRP2, PPP1R3A, HPR, SMARCA4, TTC23L, CAAP1, SCN4B, MAML1, CEBPG, ZNF621, MOGAT3, TEX13B, LOC90246, ADPRHL1, PRORSD1P, ACTMAP, CLK4, ATAD3C, NOP14-AS1, RIGI, FLJ22184,
RBM4B, NAV2-AS4, ZNF8, GGPS1, CWC27, LEMD3, NHLH1, TRAV26-2, RIPPLY1, ARHGAP20, SMNDC1, GSE1, B3GAT1-DT, VEZT, F13B, ARHGAP33, MIR205, DXO
